Organism: Canis lupus familiaris
Source: Gene Ontology annotations
Aspect: cellular component
Evidence codes: IBA biological aspect of ancestor; IEA electronic annotation

Genes annotated directly (3):
- GRIK2: part of, IBA; IEA
- GRIK3: part of, IBA
- GRIK5: part of, IBA; IEA

GO term: kainate selective glutamate receptor complex
An assembly of four or five subunits which form a structure with an extracellular N-terminus and a large loop that together form the ligand binding domain. The C-terminus is intracellular. The ionotropic glutamate receptor complex itself acts as a ligand gated ion channel; on binding glutamate, charged ions pass through a channel in the center of the receptor complex. Kainate receptors are multimeric assemblies of GluK1-3 (also called GluR5-7), GluK4 (KA1) and GluK5 (KA2) subunits.
Identifier: GO:0032983
Parent terms: is a ionotropic glutamate receptor complex; is a potassium channel complex; is a sodium channel complex
